Organism: Mus musculus
Source: miEAA, GO Annotations indirect mature

microRNAs (39):
- mmu-miR-466c-3p
- mmu-miR-19b-3p
- mmu-miR-5098
- mmu-miR-1970
- mmu-miR-1905
- mmu-miR-301b-3p
- mmu-miR-466f-3p
- mmu-miR-181b-5p
- mmu-miR-466o-3p
- mmu-miR-144-3p
- mmu-miR-466b-3p
- mmu-miR-17-5p
- mmu-miR-33-5p
- mmu-miR-33-3p
- mmu-miR-1971
- mmu-miR-3057-5p
- mmu-miR-709
- mmu-miR-362-3p
- mmu-let-7b-5p
- mmu-miR-130b-3p
- mmu-miR-129-5p
- mmu-miR-668-3p
- mmu-miR-9-5p
- mmu-miR-1b-5p
- mmu-miR-466i-3p
- mmu-miR-425-5p
- mmu-miR-329-3p
- mmu-miR-223-3p
- mmu-miR-142a-5p
- mmu-miR-340-5p
- mmu-miR-24-3p
- mmu-miR-466p-3p
- mmu-miR-26a-5p
- mmu-miR-466m-3p
- mmu-miR-29b-2-5p
- mmu-miR-2136
- mmu-miR-758-3p
- mmu-miR-324-3p
- mmu-miR-1981-5p

microRNA set: phospholipid homeostasis (GO:0055091)
